# LBD13 binding targets

Organism: Arabidopsis thaliana
Source: Plant Cistrome DAP-seq (O'Malley et al. 2016)
Assay: DAP-seq on PCR-amplified, unmethylated leaf genomic DNA
Peaks: 3715
Target rule: peak summit from 1,000 bp upstream to 200 bp downstream of the gene start

Genes with a peak near their start (1224):
3BETAHSD/D2, AAE5, ABCB1, ABCB20, ABCE3, ABCG7, ABCG8, ABIL2, ABIL3, ACA4, ACA8, ACO2, ACT12, ACYB-2, ADC2, AFH14, AGC1.5, AGL103, AGP7, AGT2, AGT3, AHG2, AIR9, AKR2, ALDH5F1,
ALIS5, ALN, AMR1, APG10, APG2, APK4, APS3, ARA6, ARF19, ASE3, ASL9, AT-HSFA5, AT1G01310, AT1G01540, AT1G01910, AT1G01920, AT1G01970, AT1G02060, AT1G02330, AT1G02710, AT1G03070, AT1G03150, AT1G03200, AT1G03810, AT1G04320,
AT1G04390, AT1G04445, AT1G04930, AT1G04945, AT1G05060, AT1G05380, AT1G05710, AT1G06030, AT1G07080, AT1G07280, AT1G07310, AT1G08870, AT1G08890, AT1G09195, AT1G09200, AT1G09520, AT1G10020, AT1G10800, AT1G11175, AT1G11380, AT1G11510, AT1G11540, AT1G11740, AT1G12244, AT1G12510,
AT1G12590, AT1G12800, AT1G12855, AT1G12870, AT1G12960, AT1G13610, AT1G14560, AT1G14640, AT1G14990, AT1G15150, AT1G15175, AT1G15180, AT1G16000, AT1G16290, AT1G16445, AT1G17520, AT1G17620, AT1G18410, AT1G18420, AT1G19000, AT1G19010, AT1G19490, AT1G19680, AT1G19690, AT1G20065,
AT1G20100, AT1G20110, AT1G20290, AT1G20300, AT1G20580, AT1G21350, AT1G21610, AT1G22570, AT1G23390, AT1G23465, AT1G24040, AT1G24050, AT1G24159, AT1G24310, AT1G25530, AT1G26690, AT1G26930, AT1G27000, AT1G27135, AT1G27150, AT1G27520, AT1G27880, AT1G28020, AT1G28030, AT1G28307,
AT1G28395, AT1G28570, AT1G29090, AT1G29960, AT1G30630, AT1G30680, AT1G30880, AT1G30890, AT1G31000, AT1G31220, AT1G31835, AT1G31840, AT1G32120, AT1G32172, AT1G32220, AT1G32520, AT1G32620, AT1G32860, AT1G32920, AT1G33290, AT1G33330, AT1G33890, AT1G34300, AT1G36942, AT1G36980,
AT1G42480, AT1G42960, AT1G43580, AT1G44050, AT1G44740, AT1G45160, AT1G45165, AT1G46696, AT1G47497, AT1G48870, AT1G48950, AT1G49015, AT1G49330, AT1G49360, AT1G49580, AT1G50100, AT1G50380, AT1G51172, AT1G51430, AT1G52190, AT1G52910, AT1G53010, AT1G53060, AT1G53366, AT1G53370,
AT1G53530, AT1G53887, AT1G53935, AT1G53950, AT1G54680, AT1G54700, AT1G56150, AT1G56180, AT1G56190, AT1G56380, AT1G60370, AT1G60720, AT1G60750, AT1G61540, AT1G61667, AT1G61880, AT1G61920, AT1G63240, AT1G64107, AT1G64430, AT1G65020, AT1G65030, AT1G65080, AT1G65240, AT1G66130,
AT1G66245, AT1G66820, AT1G67510, AT1G67750, AT1G67780, AT1G67850, AT1G67860, AT1G68200, AT1G68238, AT1G68360, AT1G68580, AT1G70130, AT1G70420, AT1G70600, AT1G70790, AT1G71015, AT1G71020, AT1G71828, AT1G72130, AT1G72160, AT1G72170, AT1G72340, AT1G72740, AT1G73050, AT1G73110,
AT1G73230, AT1G74060, AT1G74150, AT1G74330, AT1G74780, AT1G77030, AT1G77280, AT1G77370, AT1G77620, AT1G78310, AT1G78400, AT1G78750, AT1G78760, AT1G79660, AT1G80060, AT1G80170, AT1G80250, AT1G80720, AT2G01010, AT2G01023, AT2G01090, AT2G01275, AT2G01820, AT2G02061, AT2G02840,
AT2G03410, AT2G04090, AT2G04540, AT2G04845, AT2G04900, AT2G06002, AT2G08986, AT2G10550, AT2G12170, AT2G14810, AT2G14878, AT2G14910, AT2G15110, AT2G16019, AT2G16020, AT2G16360, AT2G17020, AT2G17030, AT2G17650, AT2G17787, AT2G17860, AT2G18900, AT2G19630, AT2G20250, AT2G20360,
AT2G20440, AT2G20590, AT2G21340, AT2G21780, AT2G22201, AT2G22425, AT2G22580, AT2G23321, AT2G23348, AT2G23390, AT2G23540, AT2G24550, AT2G24780, AT2G24945, AT2G25130, AT2G25800, AT2G26135, AT2G26355, AT2G26810, AT2G28990, AT2G29500, AT2G29510, AT2G30220, AT2G30362, AT2G30560,
AT2G31981, AT2G32040, AT2G32130, AT2G32380, AT2G33550, AT2G33847, AT2G34080, AT2G35200, AT2G35450, AT2G35460, AT2G35900, AT2G36130, AT2G36240, AT2G36885, AT2G37470, AT2G37478, AT2G37480, AT2G38365, AT2G38820, AT2G39415, AT2G39420, AT2G39530, AT2G39540, AT2G39865, AT2G39870,
AT2G40450, AT2G40480, AT2G41178, AT2G41231, AT2G41810, AT2G41830, AT2G41905, AT2G42550, AT2G42650, AT2G42750, AT2G42990, AT2G43235, AT2G43340, AT2G43700, AT2G44130, AT2G44940, AT2G45023, AT2G45030, AT2G45260, AT2G45315, AT2G45590, AT2G45860, AT2G45870, AT2G46140, AT2G46308,
AT2G46520, AT2G47340, AT2G47720, AT2G48060, AT3G01160, AT3G01170, AT3G01400, AT3G01435, AT3G01580, AT3G02650, AT3G02890, AT3G03020, AT3G03456, AT3G03980, AT3G04160, AT3G04170, AT3G04350, AT3G04450, AT3G04650, AT3G04890, AT3G05000, AT3G05470, AT3G05570, AT3G05810, AT3G05937,
AT3G06450, AT3G06455, AT3G06520, AT3G06545, AT3G06640, AT3G06990, AT3G07000, AT3G07025, AT3G07030, AT3G07180, AT3G07185, AT3G07215, AT3G07300, AT3G07340, AT3G08030, AT3G08610, AT3G08620, AT3G08640, AT3G08920, AT3G09000, AT3G09280, AT3G09410, AT3G09670, AT3G09720, AT3G09980,
AT3G10060, AT3G10526, AT3G10585, AT3G11640, AT3G11990, AT3G12260, AT3G13335, AT3G14390, AT3G14700, AT3G14860, AT3G14870, AT3G15140, AT3G15290, AT3G15520, AT3G15590, AT3G15780, AT3G16117, AT3G18260, AT3G19630, AT3G20180, AT3G21215, AT3G21371, AT3G21380, AT3G21460, AT3G21610,
AT3G21680, AT3G21805, AT3G22540, AT3G22980, AT3G24120, AT3G24190, AT3G24510, AT3G24518, AT3G24690, AT3G24710, AT3G24715, AT3G25610, AT3G26610, AT3G27090, AT3G28320, AT3G28420, AT3G29644, AT3G29790, AT3G30380, AT3G30705, AT3G41761, AT3G41762, AT3G41768, AT3G41979, AT3G42148,
AT3G42150, AT3G42660, AT3G44150, AT3G44428, AT3G45460, AT3G45638, AT3G45880, AT3G47070, AT3G47580, AT3G47890, AT3G48490, AT3G48515, AT3G48800, AT3G48810, AT3G48900, AT3G49370, AT3G49890, AT3G50430, AT3G50764, AT3G51720, AT3G51980, AT3G51990, AT3G52105, AT3G52470, AT3G52565,
AT3G52570, AT3G52730, AT3G52860, AT3G53320, AT3G53330, AT3G53770, AT3G54085, AT3G54250, AT3G54470, AT3G55160, AT3G55230, AT3G55590, AT3G55600, AT3G55810, AT3G55840, AT3G56020, AT3G56290, AT3G56300, AT3G56810, AT3G58260, AT3G58530, AT3G58760, AT3G58930, AT3G58980, AT3G59068,
AT3G59300, AT3G59850, AT3G60200, AT3G60260, AT3G60897, AT3G61010, AT3G61260, AT3G61280, AT3G61560, AT3G61720, AT3G61825, AT3G61898, AT3G62710, AT4G00890, AT4G00990, AT4G02370, AT4G02650, AT4G02725, AT4G02760, AT4G02940, AT4G03100, AT4G03440, AT4G03443, AT4G03480, AT4G03620,
AT4G03630, AT4G03830, AT4G07950, AT4G09100, AT4G09490, AT4G09750, AT4G10010, AT4G10596, AT4G10810, AT4G10815, AT4G10950, AT4G11670, AT4G11750, AT4G11790, AT4G11870, AT4G11940, AT4G11990, AT4G13170, AT4G13200, AT4G13210, AT4G14230, AT4G14385, AT4G14390, AT4G14905, AT4G15640,
AT4G15650, AT4G15930, AT4G16150, AT4G16190, AT4G16710, AT4G16748, AT4G17085, AT4G17210, AT4G17790, AT4G17920, AT4G17930, AT4G18450, AT4G18460, AT4G18465, AT4G18630, AT4G18680, AT4G18692, AT4G18920, AT4G19150, AT4G19510, AT4G19610, AT4G19645, AT4G19650, AT4G19770, AT4G21660,
AT4G21720, AT4G21926, AT4G22090, AT4G22350, AT4G22720, AT4G23120, AT4G24830, AT4G24970, AT4G25290, AT4G25300, AT4G25386, AT4G25410, AT4G25580, AT4G25770, AT4G25780, AT4G26820, AT4G27480, AT4G27790, AT4G28890, AT4G29030, AT4G29250, AT4G29310, AT4G29390, AT4G29400, AT4G29710,
AT4G30097, AT4G30100, AT4G30310, AT4G30600, AT4G31020, AT4G31310, AT4G31350, AT4G31830, AT4G32285, AT4G32970, AT4G32990, AT4G33625, AT4G33660, AT4G34332, AT4G34380, AT4G35170, AT4G36032, AT4G36050, AT4G36680, AT4G38540, AT4G38552, AT4G38560, AT4G38820, AT4G38870, AT4G39195,
AT4G39672, AT5G01710, AT5G01712, AT5G01910, AT5G02180, AT5G02370, AT5G02570, AT5G02615, AT5G02815, AT5G02890, AT5G03795, AT5G03944, AT5G04000, AT5G04020, AT5G04520, AT5G05220, AT5G05230, AT5G05250, AT5G05370, AT5G05670, AT5G05945, AT5G06865, AT5G06890, AT5G07340, AT5G07950,
AT5G07960, AT5G08450, AT5G08670, AT5G08680, AT5G09443, AT5G09450, AT5G10070, AT5G10080, AT5G10340, AT5G11490, AT5G11850, AT5G11880, AT5G11930, AT5G12260, AT5G13100, AT5G13610, AT5G14140, AT5G14720, AT5G15060, AT5G15070, AT5G15190, AT5G15400, AT5G16280, AT5G16375, AT5G16460,
AT5G17000, AT5G17090, AT5G17570, AT5G18150, AT5G18190, AT5G18200, AT5G18320, AT5G18340, AT5G18740, AT5G18790, AT5G20950, AT5G21125, AT5G22150, AT5G22340, AT5G22450, AT5G22620, AT5G23130, AT5G23700, AT5G23820, AT5G24206, AT5G24313, AT5G25070, AT5G25080, AT5G25530, AT5G25790,
AT5G25800, AT5G26220, AT5G26600, AT5G27860, AT5G27970, AT5G27990, AT5G28295, AT5G36300, AT5G37930, AT5G38212, AT5G38520, AT5G38890, AT5G39230, AT5G39535, AT5G40090, AT5G40410, AT5G40720, AT5G41020, AT5G41612, AT5G41670, AT5G41675, AT5G41950, AT5G42220, AT5G42610, AT5G43245,
AT5G44320, AT5G44330, AT5G44400, AT5G44495, AT5G44500, AT5G44540, AT5G45510, AT5G45573, AT5G45740, AT5G45745, AT5G46200, AT5G47180, AT5G47460, AT5G47540, AT5G48970, AT5G48980, AT5G49040, AT5G49050, AT5G49138, AT5G49640, AT5G50270, AT5G50410, AT5G50460, AT5G51110, AT5G51440,
AT5G51530, AT5G51540, AT5G52390, AT5G52420, AT5G52990, AT5G53850, AT5G54145, AT5G55060, AT5G55600, AT5G55670, AT5G57100, AT5G57300, AT5G58150, AT5G58160, AT5G58210, AT5G58980, AT5G58990, AT5G59990, AT5G60160, AT5G60170, AT5G60820, AT5G60840, AT5G61412, AT5G61490, AT5G61620,
AT5G61630, AT5G61680, AT5G61865, AT5G62065, AT5G62370, AT5G62840, AT5G63100, AT5G63550, AT5G64150, AT5G64160, AT5G64540, AT5G64572, AT5G64730, AT5G65170, AT5G65560, AT5G65570, AT5G65615, AT5G66050, AT5G66052, AT5G66470, AT5G66530, AT5G66535, AT5G67290, AT5G67510, ATDAD1,
ATG2, ATH9, ATHXK4, ATMPK8, ATPUP13, ATSERAT3;1, ATTPPA, ATXR2, AUG5, AVP1, BAG1, BARD1, BBM, BBX13, BBX28, BBX31, BCAT-2, BCAT7, BEH3, BET9, BETA-UP, BGAL14, BGLU19, BGLU25, bHLH11,
bHLH115, BPC5, BSK1, BSK10, BSK9, CAM2, Cand7, CaS, CBL3, CCS, CDKE;1, CDPK6, CER4, CHL-CPN10, CHR1, CHR4, CHX25, CIP8, CKB3, CLC-E, CLPP5, CLPP6, CNGC18, CNGC7, COL3,
COP13, COPT2, COR15A, CPISCA, CPK1, CPK15, CPNIFS, cPT8, CRF8, CRK31, CSDP1, CTF18, CXIP4, CYP706A3, CYP71B28, CYP81D1, CYP89A3, DDB2, DGK7, DIC3, DOG1, DOR, DOT1, DPD1, DPMS1,
DRNL, DXPS3, E2F1, EBP, EC1.5, EDA10, EIP9, EIR1, ELC, ELF9, emb1513, EMB2730, emb2737, EMB3101, EMF1, ENODL17, ENODL18, ENODL6, EPC1, ERD14, ERF10, ERF13, ERF38, ERS2, ESP4,
EX1, EXL5, EXO70B2, EXO84B, EXP3, EXPA17, EXPA7, EXPA8, EXPB3, EYE, FACE2, FAD5, FAO3, FBH1, FBL17, FBS4, FBX2, FDM1, Fes1C, FEZ, FHA2, FIP2, FLA20, FRA3, FUS9,
FUT12, GAE1, GAPCP-2, GASA5, GATA1, GATA17, GATA5, GCL2, GCN2, GCP1, GCP4, GGPS4, GH9B14, GH9B6, GLCAK, GLIP6, GLK2, GNA1, GONST2, GPAT3, GPX7, GSL1, GSTF8, GTE7, HB-3,
HDA18, HIPP22, HS1, HTA12, HTA8, HTR11, IAA1, IAA20, IBS1, IMD2, IMD3, IQD25, IQD27, J11, KAC2, KAT1, KAT3, KDTA, KING1, LAC11, LBD11, LBD4, LBD40, LCR17, LCR67,
LFR, LHB1B1, LHCB4.1, LHT7, LINC2, LLG3, LOH1, LPA3, LpxB, LRX3, LSF1, LSP1, LYM3, LysoPL2, MAK10, MAN7, MAP70-2, MAP70-5, MAPKKK15, MAPKKK18, MAPR2, MAT3, MBD4, MBD5, MCM5,
MCM8, MDAR6, MEE15, MEE60, MEE65, MEE69, MES15, MGDC, MGT4, MHX, MIR158b, MIR166a, MIR166b, MIR844, MKK5, MLH1, MOP10, MOS7, MPK15, MPK3, MSR2, MT2B, MTO1, MYB80, MYB97,
NADP-ME3, NdhT, NF-YC1, NF-YC13, NHL2, NHL3, NHL8, NOF1, NPG1, NPY2, NRAMP3, NRPB2, NS1, NUDT12, NUDT21, NUDX26, OEP6, OMR1, ORC4, ORS1, OTP85, OVA2, PA200, PAB4, PAP15,
PAP16, PAP6, PAPS2, PCFS4, PCME, PDC3, PDE149, PDE312, PDIL1-4, PDIL1-5, PDIL1-6, PELPK2, PERK14, PERK4, PEX10, PGK1, PGL34, Phox4, PHT3;3, PHT4;3, PHYD, PI-4KBETA2, PIFI, PIP1;5, PLAT1,
PLP9, PME38, PMSR1, PNT1, POP4, PPCK2, PPR336, PRA1.B4, PRA1.E, PREP2, PRF1, PRF3, PRK4, PRMT10, PRMT3, PRP40C, PRR7, PRS3, PSAD-1, PSB27, PSD1, PUM4, PYL7, QUA1, RABA1c,
RAD23B, RALF23, RALFL10, RALFL22, RALFL25, RAP2.12, RD20, REP, REV3, RFC1, RIC3, RIN1, RIPK, RLF, RLK902, RMI1, ROPGEF11, ROXY2, RPA2, RPE, RPH1, RPT5A, RR14, RRF, RRP41L,
RS2Z32, RSW10, RTM2, RUP2, S6K2, SAM-2, SAP, SAP130b, SARK, SCAMP2, SCE1, SCL21, scpl23, SCRL22, SCRL23, SDP6, SECE1, SERAT1;1, SERAT3;2, SGT, SHA, SHH2, SHI, SHW1, SIP2,
SK32, SK6, SKU5, SLP1, SNRK2.4, SOS5, SP1L4, SPL2, SRP3, STN8, STP4, STP6, STT3A, STV1, STY1, SUA, SURF1, SUS2, TAFII21, TAP38, TBL36, TCP8, TDT, TED3, TEL2,
TERT, TET4, Tic20-I, Tic20-V, TIM23-2, TIM44-1, TIM9, TIP3;1, TIR1, TLP7, TMN1, TOC75-I, TPS12, TTN5, TTN8, TUB1, TUB8, UBC32, UBQ4, UDG4, UGT71B8, UGT85A2, UMAMIT1, UMAMIT7, UPL1,
VATG3, VHA-C3, VHP2;2, VMA10, VPS35C, WHY1, WIP3, WOX10, WOX14, WRKY27, WRKY29, WRKY35, WRKY62, WRKY66, XID, XLG1, XT1, XW6, XYL1, ZAT, ZAT7, ZIP12, ZIP6, ZYP1a

Family: LOBAS2
Product: LOB domain-containing protein 13
GEO sample: GSM1925382
